Compound: AMPIROXICAM
Species: Homo sapiens
Database: Probes & Drugs

Targets (4):
- HTR2B (5-hydroxytryptamine receptor 2B): cellular pActivity 5.0
- LMNA (lamin A/C): biochemical pActivity 5.4
- PTGS1 (prostaglandin-endoperoxide synthase 1): modulator
- PTGS2 (prostaglandin-endoperoxide synthase 2): modulator
